Organism: Homo sapiens
Source: Enrichr library ARCHS4 Kinases Coexp
Set type: genes whose expression correlates most with the named gene across public RNA-seq samples
Resource: http://amp.pharm.mssm.edu/archs4

Genes (299):
AC005795.1, AC007790.4, AC027612.6, AC074367.1, AC114755.7, AC144530.1, ACTC1, ADAM5, ADAMTS12, ADAMTS5, AK5, ALPK3, ALS2, ANGPT4, ANKRD1, ANKRD40, ANXA2, ANXA2P1, ANXA2P2, AP000687.1, APBB2, ARHGEF2, ARL2BP, ASAP2, ASZ1,
ATP2B2, ATP6V0E1, B3GALT2, BLACE, BRD3, C19orf18, C1orf74, C2orf69, CALD1, CAMK2A, CAMSAP2, CASQ2, CASS4, CBX1, CBX1P3, CCDC83, CCDC88A, CCDC9B, CCNI, CDC37L1, CDH13, CDK2AP1, CDK4P1, CEP164, CFAP20,
CHN1, CHRNA1, CHRNG, CHST3, CLASP1, CLIP1, CLIP4, COX11, CREBBP, CRK, CSDC2, CTAGE8, CTB-167G5.3, CX3CL1, CYP2R1, DACT1, DDAH1, DEFB103A, DEFB103B, DRC8, DUSP7, EIF1AX, EIF4A2P4, ENPP7P1, EP400P1,
ERICH1, ETV3, ETV5, EXOC1, EXTL3, FABP3, FAM133CP, FAM9A, FBXL7, FBXO16, FBXO32, FSIP1, GARRE1, GCNT3, GCSH, GLIS1, GOLGA8S, GPATCH1, GRAMD2B, GRB2, GRIK1, HBEGF, HECTD2, HEYL, HMGB1P11,
HMGB1P4, HMGB3P9, HNRNPA1P38, HOMER1, HOXC8, HSD17B10, HTR4, IAH1, IBTK, IP6K3, IRAK1BP1, JPH2, KARS1, KCNB1, KCNJ9, KCP, KIF5A, KLF12, KLF7, KLHL30, KRT18P63, LIMS2, LSM1, MAGED1, MAP1A,
MAPKAP1, MCRIP1, MED6, MED7, MGLL, MICAL3, MRPS7, MRTFB, MUSK, MXD4, MYBPH, MYH13, MYL1, MYO5A, MZT1, NACC2, NAV3, NBPF17P, NBPF19, NBPF20, NCDN, NCS1, NDUFA5P2, NDUFA5P3, NEDD4L,
NF1P8, NFE2L2, NOTCH2NLA, NPHP4, NPTN, NUTF2, OR10V3P, OR7A19P, OSBPL6, OSTC, PALLD, PALM2AKAP2, PARD3B, PCDHB14, PDGFC, PGAM1, PGAM4, PHF24, PKD1P5, PKNOX2, PLEKHG2, PLXNA1, PMPCB, PNRC2, POLR1A,
PPP1R10, PPP1R2, PPP1R2P6, PRDX1, PREP, PRICKLE1, PSD3, PSMD14, PTCHD3P1, PTP4A2, PTPN23, PURA, QSER1, QTRT1, RALGAPB, RAP1GAP, RAPSN, RBFOX1, RBFOX2, RBSN, RFXAP, RNF217, RNF41, RP1-206D15.5, RP1-217P22.2,
RP11-206L10.8, RP11-235D19.4, RP11-23J9.6, RP11-271C24.3, RP11-301G23.1, RP11-309L24.6, RP11-315D13.1, RP11-428G5.7, RP11-483G21.3, RP11-530N7.2, RP11-589M4.4, RP11-603B24.1, RP11-680L20.1, RP11-74E24.2, RP3-403A15.5, RP4-604A21.1, RPL21P104, RPL21P44, RPL23AP34, RPL31P52, RTL8C, RTTN, SANBR, SAR1B, SBDSP1,
SCN8A, SELENOW, SELENOWP1, SENP8, SERBP1P1, SERBP1P5, SETD7, SGCD, SHISA9, SHISAL1, SIRT7, SLC17A7, SLC22A20P, SLC6A17, SLC7A10, SNX33, SP1, SP2, SPECC1L, SPIN1, SPRING1, SRPX2, STARD13, STRN3, SUMO1,
SV2B, SYN2, SYNJ2, SYNPO2, TAF1B, TAX1BP1, TBC1D14, TBL1X, TCF7L1, TCFL5, TEAD3, TGIF2, TLN2, TMEM147, TMEM161B, TNNI1, TOB2, TPM3, TPM3P1, TPT1P6, TRIM55, TSPAN7, TTC9, TUBB6, TVP23B,
TVP23CP2, UBE2G1, UBE2K, UBE2O, UBR4, VGLL2, VHL, VPS26BP1, VSNL1, WDR4, WWTR1, XIAP, YWHAZP6, ZBED6, ZCCHC24, ZDHHC4, ZNF425, ZNF608, ZNF668, ZNF699, ZNF747, ZNF76, ZNF772, ZNF98

Set: NUAK1 human kinase ARCHS4 coexpression
